Organism: Pseudomonas aeruginosa PAO1
Source: Gene Ontology annotations
Aspect: biological process
Evidence codes: IDA direct assay; IEA electronic annotation; IMP mutant phenotype

Genes annotated directly (9):
- fimU (type 4 fimbrial biogenesis protein FimU): involved in, IDA PMID:20338182
- fppA (Flp prepilin peptidase FppA): involved in, IDA PMID:16788194
- pilD (type 4 prepilin peptidase PilD): involved in, IDA PMID:9668097
- pilE (type 4 fimbrial biogenesis protein PilE): involved in, IDA PMID:20338182
- pilF (type 4 fimbrial biogenesis protein PilF): involved in, IDA PMID:18776008; IMP PMID:23547883; IMP PMID:8973346
- pilV (type 4 fimbrial biogenesis protein PilV): involved in, IDA PMID:20338182
- pilW (type 4 fimbrial biogenesis protein PilW): involved in, IDA PMID:20338182
- pilX (type 4 fimbrial biogenesis protein PilX): involved in, IDA PMID:20338182
- waaL (O-antigen ligase WaaL): involved in, IMP PMID:15838026

Genes annotated directly: involved in, IEA (5):
- cupA3 (usher CupA3)
- cupB3 (usher CupB3)
- cupC3 (usher CupC3)
- PA4652 (hypothetical protein)
- pilB (type 4 fimbrial biogenesis protein PilB)

Further genes annotated to more specific terms (6):
pilP, pilO, pilN, fimT, pilM, pilQ

GO term: pilus assembly
The assembly from its constituent parts of a pilus, a short filamentous structure of bacterial cell, flagella-like in structure and generally present in many copies. Pili are variously involved in transfer of nucleic acids, adherence to surfaces, and formation of pellicles. Is required for bacterial conjugation, or can play a role in adherence to surfaces (when it is called a fimbrium), and in the formation of pellicles.
Identifier: GO:0009297
Synonyms: pilus formation
Parent terms: is a cell projection assembly; is a pilus organization
Child terms with annotated genes: type IV pilus assembly (13)
